nonphotosensitive trichothiodystrophy 7
Mus musculus, Alliance of Genome Resources disease annotations

A nonphotosensitive trichothiodystrophy characterized by cysteine- and threonine-deficient hair that displays a diagnostic alternating light and dark 'tiger-tail' banding pattern under polarization microscopy, as well as ichthyosis that has material basis in homozygous or compound heterozygous mutation in the TARS1 gene on chromosome 5p13.3.

Identifier: DOID:0111870
Synonyms: TARS1-RELATED CONDITION; TTD7
Parent terms: is a autosomal recessive disease; is a nonphotosensitive trichothiodystrophy
Evidence codes: IEA electronic annotation

Associated genes (1):
- Tars1 (threonyl-tRNA synthetase 1): implicated via orthology, IEA based on TARS1 (Hsa)
